Delftia sp. HT23: curated Gene Ontology annotations
Source: UniProt-GOA
Evidence codes: IDA direct assay; IMP mutant phenotype

ammonia-lyase activity (molecular function, GO:0016841)
- dthadh (D-threo-3-hydroxyaspartate dehydratase): enables, IDA PMID:20843822

pyridoxal phosphate binding (molecular function, GO:0030170)
- dthadh: enables, IMP PMID:20843822
